Organism: Homo sapiens
Source: DisGeNET, all sources
Class: Neoplastic Process

Score 0.3 or more (52):
PTEN, ING1, CDKN2A, EGFR, PIK3CA, TP53, NFE2L2, AKT1, CCND1, MET, NOTCH1, PTGS2, STAT3, CDK4, MGMT, YAP1, IGF1, CASP8, IL1A, WEE1, CDK2, ABCC1, SOD2, CCNA1, ATP7B,
CDK6, ABCC2, HOXD10, ABCB1, TNFRSF10B, ABCG2, IL1RAP, KISS1, TSC2, MERTK, ING3, CCNA2, CCNB1, CCNE1, HOXA5, HOXD11, IRS1, MAPK9, VAMP7, CCNE2, NAMPT, NDRG1, NSDHL, TNNI3K, TBCK,
IFNL3, MIR222

Score 0.1 to 0.3 (65):
CTNNB1, ERBB2, SMAD4, MAPK1, FGFR3, HRAS, BRAF, FBXW7, CREBBP, EP300, MAP2K1, RAC1, ALDH1A1, RHOA, ATM, B2M, BCL2, BMI1, CD44, CTLA4, CYP1A1, EGF, CTTN, ERBB3, ERCC1,
MTOR, GNAS, GSTM1, GSTP1, GSTT1, HGF, HIF1A, IDH2, IL6, KRAS, MLH1, MMP2, MMP9, MT-CO2, PDCD1, PIK3CB, PIK3CD, PIK3CG, PPP2R1A, MAP2K2, RPE65, SOX2, TGFA, TGFB1, TNF,
U2AF1, UVRAG, VEGFA, VIM, XRCC1, H3C11, TP63, CKAP4, SMUG1, HPGDS, CD274, ANO1, MIR21, MTCO2P12, H3P10

Score below 0.1, mostly text-mined (1426):
MAPK14 MCL1 TGFBR1 XRCC3 CXCL14 MIR375 ADH1B CRK EIF4E ERCC2 EZH2 FHIT IGF1R IL2 CXCL8 MDM2 RAD51 AIMP2 GRAP2 AHSA1 RNF19A POLDIP2 LINC01194 AREG CCR7
ELAVL2 EPHB2 FN1 GALR1 IFI27 JAK2 EPCAM MMP1 MYC OGG1 PSMD9 S100A4 TSPAN31 CXCL12 STAT1 TIMP3 CXCR4 ZNRD2 DCTN6 FOXP3 TMED7 GAL NANS HAVCR2 MTDH
TICAM2 TMED7-TICAM2 H3P23 ALDH2 BSG CASP3 CYP1B1 ERBB4 FGF2 IL1B MMP14 MTHFR NBN NFKB1 SERPINA5 POU5F1 MAPK3 SLPI TERT PDCD1LG2 SLCO6A1 GSTK1 POU5F1P3 POU5F1P4 CA9
CDH1 CSF2 DAPK1 E2F1 EFNB2 EGR1 EPHA2 EPHB4 ERCC4 PTK2B FGFR1 FOXM1 HLA-A IFNG IGFBP3 KIF22 MMP3 NT5E SERPINE1 MAP2K7 PTPRJ RAD21 SET SLC2A1 TP73
ZFP36 GALR2 NR1I2 SEMA4D POSTN RASSF1 ZBTB32 OBP2A NLRP2 ARHGAP24 MIR146A MIR205 MIR206 MIR31 MIR34A ADH1C PARP1 FAS AVP AXL BDNF BRCA1 CD34 CD47 CYP2E1
DNMT3B ERCC5 FAT1 FGFR4 GLI1 HP HSPB1 HSPB2 IFNA1 IFNA13 IL10 IL13 ITGB1 LGALS1 MDM4 MYO1B MSH2 MTR NGFR NME1 PDK1 PECAM1 PMAIP1 PTK2 S100A8
SERPINB3 CCL2 SNAI2 SOAT1 SRC AURKA TYMS VEGFC XPA XPC HMGA2 PPFIA1 STC2 HSPB3 SOCS3 PIWIL1 CD163 HDAC9 AKR1A1 CIP2A FSD1 FSD1L AZIN2 PIWIL4 GADL1
MIR137 MIR203A MIR204 MIR99A LINC00460 HOTAIR MTRNR2L12 ACTB ALB ANXA1 ANXA5 APEX1 XIAP FASLG BRCA2 CASP9 CAV1 CD68 CDC25A CDK9 CDKN2B COL1A2 CRABP2 CCN2 CXADR
CYP2D6 CYP26A1 DHCR24 NQO1 EDNRB ESR1 ETS1 FCGR3A FOS GABPA GRPR HELLS HSP90AA1 TNC IFI16 IGFBP7 IL18 JUN KDR KIR2DS1 KNG1 KRT17 KRT19 LDHA LOXL2
LRP1 MIF MRC1 NEDD9 NTRK1 PCNA PITX2 PTPA MAPK8 RAD17 RB1 SAI1 SERPINB4 SH3GL2 SLC1A5 SLC3A2 SLC22A3 SNCA SST STK11 TAC1 TGFBR2 TLR4 TWIST1 SLC7A5
PDE5A FADD TRIM24 SPHK1 KLF4 SPATA2 ZEB2 PDPN HPSE OGFR SIRT1 BRD4 DKK3 WWOX FBLIM1 ACKR3 GOPC CSMD1 GATM COL18A1 LOXL4 DNER UBE2Q2 NLRP3 E2F7
MALAT1 MIRLET7D MIR125A MIR134 MIR150 MIR93 XRCC6P5 MTRNR2L13 ACACB ADORA2A AHR AKT2 ALDH3A1 ERGIC1 ANXA2 APC BIRC2 ATF4 ATP2A2 ATP2A3 ATR BCL2A1 BCL2L1 CEACAM1 BHMT
BST2 CALCR CALR RUNX2 CCK CD247 ENTPD1 CD40 CDKN1B CEBPA CCR4 KLF6 CRMP1 CRP CSF1R CSF3 CSNK2A2 CTNND1 CYP1A2 CYP2C19 DAP DCC TIMM8A DSPP DYRK1A
ECE1 EIF4EBP1 ELF3 EPHA3 EPHX1 EPO ERCC3 ESR2 FGF3 FGFR2 FOXO3 FLT1 FLT4 FOSB FUT1 XRCC6 GATA3 GEM GLS GNG7 GPX1 GRP GSTM2 GTF2H1 NRG1
HLA-C HMOX1 HOXA9 HOXA10 IDUA IGF2 IGFBP5 IL2RA IL4R IL6ST IL13RA2 ISG20 ITGAM ITK IVL JUNB JUND KIR2DS4 KIR3DL1 KRT8 LOX LTA TACSTD2 SMAD2 SMAD3
MAGEA3 MAL CD46 CD200 MSH3 MSMB MST1 MT-CO1 MTRR MUC1 NAB2 NCAM1 NEDD8 NGF GNE NOS2 NTSR1 SERPINB2 PRKN PDGFRA PER1 PFKFB3 SERPINE2 PIN1 POLD1
PRKAA1 PRKAA2 PRKAB1 PTCH1 PTGS1 PTHLH PTX3 RAF1 RAP1A RARB PLAAT4 RELA RPL17 RRM2 S100A2 CCL18 SHMT1 SLC6A8 SMARCA2 STAT5A STAT5B SYT1 TBX3 TCF21 TFAP2A
TIMP2 SEC62 TP53BP1 TXNRD1 NR1H2 UTRN VDR VTN ZNF35 DEK FXR1 MLRL GEMIN2 DENR ABCC3 RIPK1 TNFSF10 TNFRSF10A IL18R1 PROM1 SQSTM1 BCL10 SLC16A4 SLC16A3 SCAF11
DCLK1 AURKB PDLIM7 MAPKAPK2 NHERF2 KL GDF15 CLOCK MVP DNM1L LRPPRC EBI3 AGR2 MRPL28 KHDRBS1 KDM5B NMU SUB1 IL24 CHEK2 KLRK1 TBC1D9 MAU2 SIRT3 RIGI
DAPK2 LAT BBC3 PDCD4 RABGEF1 SGSM3 TMPRSS11E SETD2 NXT1 NOX4 ANGPTL4 ING4 TLR8 TERF2IP ATG16L1 CEP55 DIABLO CCNL1 RAB25 KIR2DL5A INTS2 MTUS1 ROBO3 GORASP1 WNK1
IRX1 MUL1 SESN2 BRIP1 TMPRSS13 HOPX AJUBA LMLN TMC8 DNAJB7 CBLL2 TIGIT HCG22 STING1 MIR100 MIR107 MIR10B MIR141 MIR149 MIR182 MIR184 MIR200A MIR200B MIR200C MIR211
MIR29A MIR30A MIR96 MIR98 KIR2DL5B MIR363 MIR499A MIR608 KRT8P3 CDKN2B-AS1 MICA RPL17-C18orf32 TMX2-CTNND1 KLRC4-KLRK1 COMMD3-BMI1 H3P9 NAT1 SERPINA3 ACACA ACHE ACTA1 ACTG1 ACTG2 ACTL6A ACVRL1
ADA ADH7 ADORA2B ADRA1A ADRA2B GRK2 AP1G1 AGER JAG1 ALCAM ALK ALOX5 ANXA6 APAF1 BIRC3 APP ARF1 ARF6 ARG1 ARG2 RHOC ARHGAP1 BMAL1 ZFHX3 ATP5F1A
ATP5MC1 ATP5MC2 ATP5PF KIF1A AZGP1 BAG1 BAX BMP4 BMP7 DST BRS3 BUB1 PTTG1IP DDR1 CANX CAPN6 CASP6 CASP7 CASR CAT RUNX1 CBL SERPINH1 CBR1 CBS
FLVCR2 CD1A CD9 CD28 CD33 CD40LG CD69 CD70 CD151 CDK1 CDC42 CDH2 CDH11 CDH13 CDK5 CDK7 CDKN1A CDKN1C CDKN3 CDX1 CEBPB CENPF CHEK1 CHRNA4 CISH
CKMT1B CLU COL5A1 COL11A1 COL11A2 COMT MAP3K8 COX5B CRABP1 ATF2 CRYAB CRYZ CSE1L CSH1 CSH2 CSPG4 CST2 CST3 CST5 CST6 CSTA CTAG1B CTNNA2 CTSH CUX1
CYP2A6 CYP2A13 CYP2C9 CYP2J2 DDB1 DDB2 DDC AKR1C1 GADD45A DDX3X DDX5 DECR1 DIAPH1 DLAT DYNC1H1 DNMT1 ATN1 DSC1 DSG3 HBEGF DTX1 DUSP1 DUSP4 DUSP5 E2F2
E2F3 E2F5 TYMP ECT2 EDNRA ELAVL1 ELK3 MARK2 ENG EPHA1 EPHA8 EPHB1 EPHB3 EREG ERCC6 EXT1 F2 F2R F3 FANCA FANCC FANCD2 FANCE FANCF FCGR2A
FCGR3B FES FGF7 FHL1 FKBP4 MLANA FLNB FLOT2 FOLH1 FOLR1 FOLR2 FTH1 FTL GAST FUT4 GAGE1 GAB1 GDF1 GDNF GJA1 GJB2 GLB1 GCLC GNB3 GNRHR
SFN GPI GPR4 LPAR4 GPR42 GSK3B GSM1 GSN GTF2H2 GTF2H3 GTF2H4 GZMB GZMM H2AX HDAC1 HDGF HIC1 HK2 HLA-B HLA-G HMGB1 HMGB2 HNF4A HNRNPC HNRNPK
HNRNPL HOXB9 HOXC6 HOXD@ HRG HSF2 HSPA1A HSPA4 HSPA5 HYAL1 ID2 IFN1@ IFNAR1 IFNB1 IKBKB IL4 IL15 TNFRSF9 IDO1 ING2 INHBA IRF6 ITGA2 ITGA3 ITGA5
ITGA9 ITGB4 JAK1 JAK3 CD82 KCNH1 KCNH2 KIR2DL2 KIR3DL2 KIT KIF11 KRT5 KRT13 KRT16 KRT18 LAG3 LAMA3 LAMB3 LAMP1 LAMC2 STMN1 LASP1 LCN2 LGALS3 LGALS7
LGALS9 LIG4 LPP LTB LTF LYN SMAD1 MAGEA1 MAGEA11 MAGEB2 MCM7 MDK ME1 MEFV MFAP2 KITLG MICE MME MMP8 MMP10 MMP17 MSN MST1R MT-CO3 MT-CYB
MTHFD1 MUTYH MVD MXI1 MYH2 CEACAM6 NDN NEFL NEK2 NEU1 NEUROD1 NFYA NOS3 NOVA1 PNP NTRK2 DDR2 NTS NR4A2 OAT ODC1 OXA1L P2RX1 P2RX3 P2RX4
P2RX5 P2RX7 P2RY1 P2RY2 P4HA1 PRDX1 PDGFA PDHA1 PFN2 PHF2 SERPINB13 PKD1 PKM PLAGL1 PLAU PLEC PLG PLK1 PLXNB1 PRRX1 SEPTIN4 POLB PRKCA PKN2 PRKD1
PRKDC MAPK10 EIF2AK2 PRLR PRNP PSMD10 PTBP1 PTGER3 PTH PTK7 PTPN13 PTPRC PTPRK PVR PVT1 PXN PYGM RAD51C RAD51B MOK RAP1GAP RARA RARG RBL2 RBP2
RBP3 RECQL REL REN RET REV3L RFC1 RFPL1 RNASE3 SNORD15A RPA3 RPS6KA3 RPS19 RPS27 RPS29 RXRA RYR2 S100A7 S100A9 SAA1 SAT1 SBF1 SCD CCL15 CCL21
CCL22 CCL23 CXCL5 SDC1 SDCBP SELL SFRP1 SFRP4 SRSF3 SHMT2 SKP2 SLC2A3 SLC2A4 SLC6A2 SLC9A1 SLC16A1 SLC19A1 SLCO2A1 SLCO1A2 SLN SMARCD1 SMO SMPD1 SIGLEC1 FSCN1
SOX4 SOX11 SPARC SPOCK1 SPP1 SPRR2A SRI SRPK2 SSTR1 SSTR4 SULT1E1 STIM1 SULT1A1 ADAM17 TACR1 TALDO1 TAP1 TAT TAFAZZIN SERPINA7 TBP ZEB1 TRBV20OR9-2 PRDX2 TEAD4
TERC TFAM TFDP2 TFE3 TFRC TGFB2 TGFB3 NKX2-1 TMSB4X TNNC2 TNFAIP2 TRAF2 TRAF3 TRAF6 TRPC6 TTK TNFRSF4 TXN USP4 UQCRFS1 NSD2 WNT1 WNT11 WRN WT1
XPO1 XRCC2 XRCC5 YY1 YWHAZ ZNF195 SCLC1 SLC25A16 ADAM12 FOSL1 TAM TKTL1 ARID1A TAGLN2 ULK1 CUL4B CUL3 SUPT3H BHLHE40 LY6D TNFSF11 USO1 NCOA1 SOCS1 EIF3A
BECN1 JMJD7-PLA2G4B NOL4 CTNNAL1 GPAA1 NRP1 FCGBP PER3 ARHGEF7 SELENBP1 LIMD1 RPL14 GPRC5A CLDN1 DNAJA3 LATS1 P2RX6 ATG12 NEURL1 PCSK7 LPAR2 MAP3K13 IL32 STK17A TRIP13
TRIP12 ZFYVE9 NCR1 QKI GSTO1 AIM2 FHL5 ATG5 PMPCB PTGES TP53I3 BCAR1 APOBEC3B CYTIP NCOR2 TRAF4 MAML1 MELK FARP2 NUAK1 DLEC1 FGF19 RBX1 SCO2 BCL2L11
ABCC5 HUWE1 ARPC5 TSPAN1 RAD50 ALG3 CTDSPL DLEU1 MICU1 SEMA3A BPNT1 TUBB4B DLC1 RACK1 GPNMB NXF1 CRTAP MYBBP1A ATG7 PRDX4 OLFM4 STAMBP TXNIP CXCR6 CTCF
GNA13 POLD3 CERS1 GRAP SEPTIN9 SDCCAG8 PPARGC1A LYVE1 RALBP1 BTG3 RAB40B ESM1 PTPRT PWP1 PTENP1 KLK8 DCTN3 CHP1 SLCO2B1 TMC6 PHB2 ACOT7 TUSC2 ITGA11 PUF60
VASH1 NTNG1 MLXIP ZHX2 MMRN1 NCBP2 DKK1 P2RX2 TRIM32 TPX2 NINL SMG1 KDM6B GPD1L JMJD6 SULF1 RHOBTB2 CLUH SATB2 DICER1 SIRT4 HEY1 SUZ12 SRRM2 SEC14L2
PSD4 NUP62 LDOC1 SLC7A11 SH3BP4 IL17RA FJX1 TNFAIP8 NIPBL RCHY1 WWTR1 CHD5 FBXO4 LHX6 SLC17A5 SNORD44 RNU6-6P SMR3A DNAJC2 AFF4 SNX5 AGO2 IL17B RBMS3 SLCO1B3
MYLIP RACGAP1 SERTAD1 SH3KBP1 STOML2 RRM2B DELEC1 ASAP1 F11R ASCC1 GMNN FAM135B NDUFA13 HSD17B12 DCTN4 PLCE1 CDKN2A-AS1 TNFRSF12A FZR1 RHCG ISYNA1 DTL SIRT7 SIRT6 MED15
TRIM33 SPA17 DUOX1 TLR9 DCUN1D1 SLC38A2 EPB41L4A-DT PCDH18 DDIT4 EGLN1 FEV LY6K NSUN2 NSD3 CMTM6 CT55 HCFC1R1 TMEM45A ATG2B FANCL DPPA4 SLC47A1 ZNF654 SPTLC3 LAPTM4B
MEG3 ZNF331 SAGE1 SUPT20H CCDC88A ZNF395 DEFB103B CMAS PNO1 C1GALT1 SMYD2 PRDM9 SLC12A9 SMURF1 PBXIP1 SCYL1 TENM2 GATAD2B SEMA6A ZNF471 ARHGAP21 ANKRD36B TP53INP2 POPDC3 ARHGEF28
NSD1 BCL11B MRPL41 TMEM237 MARCKSL1 GGCT FTO CHAC1 DERL1 GCC1 SLC52A2 NEIL1 NLRX1 LIN28A ELMO3 WLS DOCK5 NAA25 TRPM3 ZNF703 CPEB4 ULBP1 CD276 WNT5B CLPTM1L
MAGED4B ACTL8 BCL2L12 TLCD3B ATG10 CCDC8 MYCBPAP TCHP DOT1L SNORD35B MAK16 CCDC54 RITA1 ZNRF1 SNORD14B SNORD14C SNORD14D SNORD14E WNT3A LINC00473 IL33 SLFN11 EGLN3 CYTOR HELQ
CYGB RHPN1 UHRF2 LRG1 THEM4 TWIST2 GSTO2 REG3G UPRT NEK7 CTCFL OR2AG1 LINC00355 PRIMA1 PWAR1 LINC00052 ZNF569 COMMD1 LINC00964 MAGEB6 XIRP1 COMMD6 ARID2 APOBEC3A MPEG1
MARCHF8 ALKBH3 HOXA11-AS CTAG1A RICTOR CERS6 BMP6P1 OR10A4 RASSF3 APRG1 ACTBL2 ADGRD2 SOX2-OT SAXO5 LINC01116 GRASLND GTF2H5 MIRLET7B MIRLET7C MIRLET7E MIRLET7I MIR106B MIR122 MIR143 MIR145
MIR155 MIR15A MIR15B MIR186 MIR191 MIR195 MIR196A2 MIR19A MIR20A MIR212 MIR22 MIR223 MIR26B MIR27A MIR29C MIR302A MIR30E MIR34B MIR9-1 MIR9-3 DEFB103A POTEKP MIR135B MIR328 MIR340
MIR376C MIR372 MIR196B MIR422A MIR425 CKMT1A MIR31HG MIR494 MIR193B MIR506 MIR486-1 POTEM MIR205HG SKOR2 XAGE1B XAGE1A LGALS7B SNORD116@ MIR574 MIR590 MIR605 MIR612 MIR618 MIR675 MIR300
MIR876 MIR877 MIR934 MIR885 MIR874 KTN1-AS1 PLA2G4B MIR1275 MIR1301 MIR1251 MIR548H4 HOTTIP MIR642B LINC00958 P2RX5-TAX1BP3 MIR499B PCAT1 CASC9 IL12A-AS1 LINC01615 TP53COR1 MYOSLID LRP1-AS LOC107987479 LOC110806263
H3P40

Disease: Squamous cell carcinoma of the head and neck
UMLS: C1168401
